# CYP27C1

Organism: Homo sapiens
Source: miEAA, miRTarBase mature

microRNAs (50):
hsa-miR-1273h-3p hsa-miR-129-5p hsa-miR-1299 hsa-miR-1304-3p hsa-miR-3158-5p hsa-miR-3166 hsa-miR-3187-3p hsa-miR-335-5p hsa-miR-3663-5p hsa-miR-376a-3p hsa-miR-376b-3p hsa-miR-4418 hsa-miR-4435 hsa-miR-4438 hsa-miR-4527 hsa-miR-4667-3p hsa-miR-4701-5p hsa-miR-4716-5p hsa-miR-4731-5p hsa-miR-4732-3p hsa-miR-4749-3p hsa-miR-4755-3p hsa-miR-4771 hsa-miR-4781-3p hsa-miR-5089-5p
hsa-miR-509-3-5p hsa-miR-509-5p hsa-miR-5193 hsa-miR-548s hsa-miR-5589-5p hsa-miR-588 hsa-miR-6078 hsa-miR-6128 hsa-miR-6131 hsa-miR-619-5p hsa-miR-6503-5p hsa-miR-6504-3p hsa-miR-6506-5p hsa-miR-6753-3p hsa-miR-6807-5p hsa-miR-6854-5p hsa-miR-6881-3p hsa-miR-6887-3p hsa-miR-6890-3p hsa-miR-7107-3p hsa-miR-7151-3p hsa-miR-7705 hsa-miR-874-5p hsa-miR-875-3p hsa-miR-877-3p
